Organism: Mus musculus
Source: Gene Ontology annotations
Aspect: biological process
Evidence codes: ISO sequence orthology

Genes annotated directly (2):
- C4bp (complement component 4 binding protein): involved in, ISO
- Zp3r (zona pellucida 3 receptor): involved in, ISO

Further genes annotated to more specific terms (10):
- C3 (complement component 3)
- Cfp (complement factor properdin)
- Colec10 (collectin sub-family member 10)
- Colec11 (collectin sub-family member 11)
- Fcnb (ficolin B)
- Masp1 (MBL associated serine protease 1)
- Masp2 (MBL associated serine protease 2)
- Mbl2 (mannose-binding lectin (protein C) 2)
- Myo18a (myosin XVIIIA)
- Pla2g5 (phospholipase A2, group V)

GO term: regulation of opsonization
Any process that modulates the frequency, rate or extent of opsonization.
Identifier: GO:1903027
Parent terms: is a regulation of immune effector process; is a regulation of cellular process
Regulates: regulates opsonization
Child terms with annotated genes: positive regulation of opsonization (10)
